BHLHA15 (basic helix-loop-helix family member a15)
Homo sapiens, ChEA3 tissue library, urinary

Content: genes co-expressed with the factor in samples of this tissue

Co-expressed genes (300):
TUBG1, PSMD3, AF131216.1, TUBB4B, EPOP, SLC35D3, PEX10, TFDP1, TMEM250, MAP6D1, DNAAF5, HGH1, ICMT, CDC20, KLHDC3, FARSA, TIGD3, C17orf100, ELK1, BAG6, FNDC10, UBE2S, NCDN, DHX16, CDC34,
DMRTA2, TOB2P1, ENO1, PRPF19, CANT1, LHX2, SLC39A3, ERAL1, LRRC59, KIAA2013, CCDC71, TENM3, POMGNT2, MFN2, TLCD1, ARMC6, DBNDD1, ACLY, CDKN2A, AP3D1, CALM3, RANGAP1, CDK5R1, SGTA, MIF,
B4GALT2, NADK, RP11-104G3.7, ADCK2, NT5DC2, BYSL, WRNIP1, SNRPB, IPO4, NAXE, BCKDK, BTBD6, CLPP, ASF1B, LRFN4, POLR2E, CILP2, MESP2, SENP3, TPI1, XPO6, GRK6, TRIP13, LHB, ALDOA,
EEF2, EIF5A, ATP13A2, MYBL2, MIF4GD, GIT1, AP2B1, EFTUD2, GNB1, WDR46, ZNF668, IRAK1, SLC38A12, SIGMAR1, PLK1, PPP2R5D, SAC3D1, PGAM1, PKN3, SPMAP2L, FOXM1, KIFC1, TUBB, RUVBL2, SZRD1,
RNF40, NCAPD2, RAB35, NCLN, UFSP1, THOP1, ABCF1, INTS5, CDCA8, CCT7, ZDHHC18, ERI3, TTLL12, BORCS8-MEF2B, NELFB, AC004967.7, NMT1, NOC2L, NUP188, HMGA1, H2AX, ATAD3A, AC005943.2, NFKBIL1, RAX,
UPF1, NCAPH, CLPSL2, HAND1, SLC7A5P1, PPM1G, TK1, LMNB2, EIF4A3, SLC35A4, MRPL4, VARS1, SAE1, VGLL2, FZD9, APH1A, SMKR1, SLC27A4, PRDM13, PRMT5, MPV17L2, KLF14, ALYREF, NELFE, DARS2,
MAP2K2, UBQLN4, LRWD1, ABHD8, DAXX, RHNO1, ADISSP, DDX49, SRP68, TCF19, PPP4C, CCT3, B3GALT6, NACC1, MKRN2, DND1P1, DLX4, TRMT61A, MLST8, NT5C3B, ADPRS, MAD1L1, CFC1, EXOSC5, AGPAT1,
UBE2M, H2BC19P, MRPL12, RPL23AP97, ZC3H3, AGBL5, RPS2P46, SRM, MEA1, MRPL45, SSRP1, FLOT2, GPS1, KPNA2, PEX14, CCDC87, FKBPL, IGKV1OR1-1, USP5, MPP2, RP11-927P21.9, NKX2-8, RAVER1, UNC45A, TOMM40,
RP11-537H15.4, KIF2C, RHOQP1, PDCD2L, STIP1, HMX3, CDCA4, RAD23A, RPA1, C17orf67, RDM1, SBK3, PRC1, DHCR7, RP11-452G18.2, DUSP14, NUP210, ZDHHC16, REEP2, BHLHE23, CENPQ, BCL2L12, MTCH1, AKT1S1, PTF1A,
PSMB2, ERCC2, MAD2L1BP, FAM201B, SLC66A1, FEN1, TP73, DYNC2I2, PFDN6, XRCC6, ABT1, HTRA2, TAF7L, FBL, PTBP1, CDKN2C, SNAP47, ACTR1A, MRPL10, ARF1, NCKIPSD, DDOST, LONP1, GEMIN4, OXCT2,
ALKBH1, PREB, IFRD2, TMEM106C, ZNF777, MRPL2, GAPDH, DOHH, CENPU, SPINDOC, BARHL2, KLC2, ENTREP3, GPRIN1, CDC25C, NUP62, RP11-573D15.1, IL17D, RRM1, RAC3, UBE3C, NME4, AATF, SACK1D, RP11-463D19.2,
EIF4H, SLC10A4, RPUSD1, MESP1, PUSL1, HMX2, PDXP, POP7, RNASEH2A, AURKA, BASP1, FLII, U2AF2, XTBD1, TBXT, MDH2, MRPS18A, SNRPC, CPTP, ATP5MF-PTCD1, PFN1, CST6, THAP10, INTS14, SLC35B2
